Disease: Talipes Cavus
Species: Rattus norvegicus
Database: Rat Genome Database disease ontology annotations
Description: A foot deformity in which the arch of the foot is high and often the heel adducted.
Identifier: DOID:9008305
Synonyms: Cavovarus Foot Deformities; Cavovarus Foot Deformity; Cavus Deformities; Cavus Deformity; Cavus Foot; High Arched Foot
Parent terms: is a Talipes
Evidence codes: ISO sequence orthology

Genes annotated directly (61):
- Abca4 (ATP binding cassette subfamily A member 4): ISO from ClinVar PMID:11017087
- Abcc9 (ATP binding cassette subfamily C member 9): ISO from ClinVar PMID:22608503
- Ahdc1 (AT hook, DNA binding motif, containing 1): ISO from ClinVar PMID:25741868
- Als2 (alsin Rho guanine nucleotide exchange factor ALS2): ISO from ClinVar PMID:37091313
- Ap4m1 (adaptor related protein complex 4 subunit mu 1): ISO from ClinVar PMID:17576681
- Atl1 (atlastin GTPase 1): ISO from ClinVar PMID:25741868
- Atm (ATM serine/threonine kinase): ISO from ClinVar PMID:10425038
- Atp1a3 (ATPase Na+/K+ transporting subunit alpha 3): ISO from ClinVar PMID:25741868
- Atxn1 (ataxin 1): ISO from ClinVar PMID:25741868
- Atxn3 (ataxin 3): ISO from ClinVar PMID:25741868
- Cacna1a (calcium voltage-gated channel subunit alpha1 A): ISO from ClinVar PMID:15173248
- Cftr (CF transmembrane conductance regulator): ISO from ClinVar PMID:11186891
- Clcn1 (chloride voltage-gated channel 1): ISO from ClinVar PMID:10360989
- Col6a2 (collagen type VI alpha 2 chain): ISO from ClinVar PMID:25741868
- Col6a3 (collagen type VI alpha 3 chain): ISO from ClinVar PMID:15689448
- Comp (cartilage oligomeric matrix protein): ISO from ClinVar PMID:25741868
- Crebbp (CREB binding lysine acetyltransferase): ISO from ClinVar PMID:25741868
- Cyc1 (cytochrome c-1): ISO from ClinVar PMID:28492532
- Des (desmin): ISO from ClinVar PMID:25741868
- Dhtkd1 (dehydrogenase E1 and transketolase domain containing 1): ISO from ClinVar PMID:28492532
- Dlg4 (discs large MAGUK scaffold protein 4): ISO from ClinVar PMID:25741868
- Dock7 (dedicator of cytokinesis 7): ISO from ClinVar PMID:25741868
- Dync1h1 (dynein cytoplasmic 1 heavy chain 1): ISO from ClinVar PMID:16565160
- Dync2i1 (dynein 2 intermediate chain 1): ISO from ClinVar PMID:25741868
- Ercc4 (ERCC excision repair 4, endonuclease catalytic subunit): ISO from ClinVar PMID:20221251
- Fbln5 (fibulin 5): ISO from ClinVar PMID:21576112
- Gars1 (glycyl-tRNA synthetase 1): ISO from ClinVar PMID:28492532
- Gdap1 (ganglioside-induced differentiation-associated-protein 1): ISO from ClinVar PMID:20232219
- Gjb1 (gap junction protein, beta 1): ISO from ClinVar PMID:12325071
- Iqsec2 (IQ motif and Sec7 domain ArfGEF 2): ISO from ClinVar PMID:17576681
- Kcnc3 (potassium voltage-gated channel subfamily C member 3): ISO from ClinVar PMID:25741868
- Kmt2c (lysine methyltransferase 2C): ISO from ClinVar PMID:25741868
- Litaf (lipopolysaccharide-induced TNF factor): ISO from ClinVar PMID:25741868
- Mafb (MAF bZIP transcription factor B): ISO from ClinVar PMID:25741868
- Med25 (mediator complex subunit 25): ISO from ClinVar PMID:25741868
- Mfn2 (mitofusin 2): ISO from ClinVar PMID:16762064
- Mlh1 (mutL homolog 1): ISO from ClinVar PMID:08808596
- Morc2 (MORC family CW-type zinc finger 2): ISO from ClinVar PMID:25741868
- Mpz (myelin protein zero): ISO from ClinVar PMID:37091313
- Mrps34 (mitochondrial ribosomal protein S34): ISO from ClinVar PMID:25741868
- Naglu (N-acetyl-alpha-glucosaminidase): ISO from ClinVar PMID:10094189
- Opa1 (OPA1, mitochondrial dynamin like GTPase): ISO from ClinVar PMID:25741868
- Osgep (O-sialoglycoprotein endopeptidase): ISO from ClinVar PMID:25741868
- Plcg2 (phospholipase C, gamma 2): ISO from ClinVar PMID:25741868
- Pmp22 (peripheral myelin protein 22): ISO from ClinVar PMID:37091313
- Polg (DNA polymerase gamma, catalytic subunit): ISO from ClinVar PMID:11431686
- Ppp1cb (protein phosphatase 1 catalytic subunit beta): ISO from ClinVar PMID:25741868
- Pqbp1 (polyglutamine binding protein 1): ISO from ClinVar PMID:25741868
- Prx (periaxin): ISO from ClinVar PMID:25741868
- Pygm (glycogen phosphorylase, muscle associated): ISO from ClinVar PMID:16199547
- Sbf1 (SET binding factor 1): ISO from ClinVar PMID:17576681
- Scn11a (sodium voltage-gated channel alpha subunit 11): ISO from ClinVar PMID:25741868
- Sh3tc2 (SH3 domain and tetratricopeptide repeats 2): ISO from ClinVar PMID:25741868
- Smc1a (structural maintenance of chromosomes 1A): ISO from ClinVar PMID:25741868
- Trio (trio Rho guanine nucleotide exchange factor): ISO from ClinVar PMID:37091313
- Trpv4 (transient receptor potential cation channel, subfamily V, member 4): ISO from ClinVar PMID:25741868
- Trrap (transformation/transcription domain-associated protein): ISO from ClinVar PMID:25741868
- Ttn (titin): ISO from ClinVar PMID:18414213
- Ttr (transthyretin): ISO from ClinVar PMID:1335038
- Twnk (twinkle mtDNA helicase): ISO from ClinVar PMID:25741868
- Zfyve26 (zinc finger FYVE-type containing 26): ISO from ClinVar PMID:25741868

Genes annotated directly: ISO from ClinVar (4):
Tcf4, Hars1, Coq8b, Scyl1
